Organism: Homo sapiens
Source: Harmonizome dataset Pathway Commons Protein-Protein Interactions
Set type: interacting protein
Association: protein-protein associations from low-throughput or high-throughput protein-protein interaction data
Measurement: association by data aggregation

Genes (10):
MAPK7 ELF3 ONECUT1 MAPK1 MAPK8 MAPK15 TNFRSF1B FRZB MAPK6 MAPK3

Set: EHF
ets homologous factor. This gene encodes a protein that belongs to an ETS transcription factor subfamily characterized by epithelial-specific expression (ESEs). The encoded protein acts as a transcriptional repressor and may be involved in epithelial differentiation and carcinogenesis. Three transcript variants encoding different isoforms have been found for this gene. [provided by RefSeq, Jun 2011] (NCBI Entrez Gene Database, 26298)
Link: http://www.ncbi.nlm.nih.gov/gene/26298
